uterine horn
Homo sapiens, Harmonizome dataset TISSUES Text-mining Tissue Protein Expression Evidence Scores

The portion of the uterus to which the intramural section of the uterine tube enters on either the right or left. (BRENDA Tissue and Enzyme Source Ontology, BTO_0004235)

Set type: tissue
Association: protein-tissue associations from automated text-mining of biomedical literature
Measurement: association by text-mining

Genes (143):
PGF, IFI30, OTP, OXTR, TSPO, PGR, KNL1, ESR1, LPAR3, IFNW1, GNRH1, CALCA, PTGIS, CRIPT, CHRFAM7A, ZNF484, IGF1, TH, UBE2K, KNG1, TAC1, SGPP1, RPL27, CBR1, PTGS2,
UBTF, PTHLH, ACP3, NPY, MMP2, HRH1, GAL, SRY, MPG, ACHE, TPD52L1, KREMEN1, DBH, PLAT, FGA, LPAR2, UNK, FLCN, PPARD, IRF2, TNF, TRIM37, IGFBP2, RPL19, ALB,
ITGB5, ADAMTS1, GPX5, CACYBP, FOLR2, NODAL, SLC18A3, PTGES, PRL, HSPH1, PLA2G6, SERPINB5, AR, SLC7A1, AKR1C3, CST6, FOLR1, DNPH1, HOXB6, LMNA, GPX4, INS, IGFBP3, IGFBP1, PTGER3,
GPX1, PTPRC, KLHL27, ACKR5, HOXD10, ALPG, ALPL, ALPP, EMP2, NGF, PTGES3, MEA1, TLN1, NCBP1, KDM6A, TGFB1, MCL1, GYG1, FSHR, LEFTY2, SMAD9, PER2, PTGES2, ACADVL, OAZ1,
SOD2, DYNLL1, DSPP, NR2C2, ITGB3, GH1, FABP5, SIAH1, PIDD1, GUCY2C, PTGDS, NPR1, PCNA, TADA3, S100A8, BMPR1B, CD79A, NOS3, IL1B, SST, ACTG1, HPSE, LGMN, TGFB2, PTH,
POMC, MAP3K20, RXFP1, DICER1, TIMP2, VEGFD, FTL, SERPINA4, FN1, ITGA5, EHMT1, IGFBP5, NPS, FTH1, VEGFA, TLR2, POSTN, TERF2
